# all-trans-retinyl-ester hydrolase, 11-cis retinol forming activity

Organism: Sus scrofa
Source: Gene Ontology annotations
Aspect: molecular function
Evidence codes: IBA biological aspect of ancestor

Catalysis of the reaction: H2O + all-trans-retinyl ester = 11-cis-retinol + fatty acid.

Genes annotated directly (1):
- RPE65 (retinoid isomerohydrolase RPE65): enables, IBA

Identifier: GO:0052885
Parent terms: is a carboxylic ester hydrolase activity
